Relations of Homo sapiens CADPS in curated interaction databases, through Pathway Commons

CADPS interacts with ACOT7 (BioGRID) [PMID 33961781]; ACTN3 (BioGRID) [PMID 32296183]; ADD1 (BioGRID) [PMID 33961781]; ANKS1A (BioGRID) [PMID 32296183]; AURKC (BioGRID) [PMID 32296183]; BRAF (BioGRID) [PMID 12421765]; C17orf67 (BioGRID) [PMID 25416956]; CABP5 (BioGRID) [PMID 32296183]; CCDC120 (BioGRID) [PMID 32296183]; CCDC185 (BioGRID) [PMID 32296183]; CEP97 (BioGRID) [PMID 33961781]; CHMP2B (BioGRID) [PMID 35271311]; CLIP1 (IntAct/BioGRID) [PMID 26186194, 28514442, 33961781]; CUL7 (BioGRID) [PMID 31343991]; DISC1 (IntAct) [PMID 31413325]; DMD (HPRD) [PMID 12659812]; DNAJC5 (IntAct/BioGRID) [PMID 29997244]; DRD2 (HPRD) [PMID 15857609]; DSCAM (IntAct) [PMID 35914814]; EXOC1 (IntAct) [PMID 31413325]; FAM161A (BioGRID) [PMID 25416956, 32296183]; FAM90A1 (BioGRID) [PMID 32296183]; FAM9B (IntAct/BioGRID) [PMID 25416956]; FANCL (BioGRID) [PMID 32296183]; FOXD2 (BioGRID) [PMID 32296183].
CADPS interacts with FYCO1 (BioGRID) [PMID 33961781]; GADD45GIP1 (BioGRID) [PMID 32296183]; GORAB (BioGRID) [PMID 33961781]; GPANK1 (BioGRID) [PMID 32296183]; GPM6A (BioGRID) [PMID 33961781]; GSE1 (BioGRID) [PMID 32296183]; HDAC4 (BioGRID) [PMID 32296183]; HOXB5 (BioGRID) [PMID 32296183]; HOXC8 (BioGRID) [PMID 32296183]; KANK2 (BioGRID) [PMID 32296183]; KIAA1549 (IntAct/BioGRID/HPRD) [PMID 12421765]; LCN1 (BioGRID) [PMID 33961781]; LNX1 (BioGRID) [PMID 32296183]; LUC7L2 (IntAct/HPRD) [PMID 16169070]; MAPT (IntAct) [PMID 35063084]; MARF1 (BioGRID) [PMID 33961781]; MINDY2 (BioGRID) [PMID 33961781]; MTMR4 (BioGRID) [PMID 33961781]; NEK4 (IntAct/BioGRID) [PMID 25798074]; NUP98 (BioGRID) [PMID 33961781]; OLIG3 (BioGRID) [PMID 32296183]; PAN2 (BioGRID) [PMID 33961781]; PAN3 (BioGRID) [PMID 33961781]; PIP5K1A (IntAct/HPRD) [PMID 16169070]; PNMA5 (BioGRID) [PMID 32296183].
CADPS interacts with PRKN (BioGRID) [PMID 35256949]; PRNP (IntAct) [PMID 29791485]; PRPF18 (BioGRID) [PMID 32296183]; SDCBP (IntAct/BioGRID) [PMID 25416956]; SEC23A (BioGRID) [PMID 32296183]; SH2D4A (BioGRID) [PMID 32296183]; SHFL (BioGRID) [PMID 25416956]; SNCA (BioGRID) [PMID 36634849]; TC2N (BioGRID) [PMID 33961781]; TCL1A (IntAct/BioGRID) [PMID 25416956, 31515488, 32296183]; TENT2 (BioGRID) [PMID 32296183]; TRIM55 (BioGRID) [PMID 31391242]; TRIM63 (BioGRID) [PMID 31391242]; TSEN2 (BioGRID) [PMID 32296183]; TTC3 (IntAct) [PMID 35914814]; TTLL10 (BioGRID) [PMID 25416956]; USP2 (BioGRID) [PMID 32296183]; ZFC3H1 (BioGRID) [PMID 32296183]; ZMYND8 (BioGRID) [PMID 31753913]; ZNF572 (IntAct/BioGRID) [PMID 25416956]; ZNF688 (BioGRID) [PMID 26871637]; ZNF785 (BioGRID) [PMID 26871637].